Organism: Homo sapiens
Source: Harmonizome dataset GeneRIF Biological Term Annotations
Set type: biological term
Association: gene-biological term associations from literature-supported statements describing functions of genes
Measurement: association by literature curation

Genes (9):
- AFG3L2 (AFG3 like matrix AAA peptidase subunit 2)
- MT-ATP6 (mitochondrially encoded ATP synthase 6)
- NKX2-1 (NK2 homeobox 1)
- NTF3 (neurotrophin 3)
- POLG (DNA polymerase gamma, catalytic subunit)
- PRNP (prion protein (Kanno blood group))
- SCN1A (sodium voltage-gated channel alpha subunit 1)
- TBP (TATA-box binding protein)
- TWNK (twinkle mtDNA helicase)

Set: ataxic
